Multipotential progenitor cell, Bone marrow
Mus musculus, CellMarker 2.0

Papers: VEGF-C protects the integrity of the bone marrow perivascular niche in mice. Blood 2020 (PMID 32842144)
Tissue: Bone marrow
Condition: normal

Marker genes (2):
- Cd34 (CD34 antigen): experiment (PMID 32842144)
- Flt3 (FMS-like tyrosine kinase 3): experiment (PMID 32842144)
